# PD133461

Organism: Homo sapiens
Source: Probes & Drugs

Targets (5):
- HTR1A (5-hydroxytryptamine receptor 1A): biochemical pActivity 9.8; cellular pActivity 8.45
- ADRA1B (adrenoceptor alpha 1B): biochemical pActivity 6.93
- ADRA1D (adrenoceptor alpha 1D): biochemical pActivity 6.93
- DRD2 (dopamine receptor D2): biochemical pActivity 5.76
- ADRA1A (adrenoceptor alpha 1A): biochemical pActivity 6.93
